Disease: Pulmonary Hypertension, Primary, Fenfluramine-Associated
Species: Homo sapiens
Database: DisGeNET, curated associations
UMLS: C1969343
Class: Disease or Syndrome

Associated genes (7):
- BMPR2 (bone morphogenetic protein receptor type 2): score 0.30; CTD; 1 papers
- CAV1 (caveolin 1): score 0.30; CTD; 0 papers
- HDAC1 (histone deacetylase 1): score 0.30; CTD; 1 papers
- KCNK3 (potassium two pore domain channel subfamily K member 3): score 0.30; CTD; 0 papers
- SMAD9 (SMAD family member 9): score 0.30; CTD; 0 papers
- HDAC4 (histone deacetylase 4): score 0.30; CTD; 1 papers
- HDAC5 (histone deacetylase 5): score 0.30; CTD; 1 papers
